Tendinopathy
Homo sapiens, DisGeNET, all sources

UMLS: C1568272
Class: Disease or Syndrome

Score 0.1 to 0.3 (1):
SMARCD1

Score below 0.1, mostly text-mined (79):
C4BPA COL5A1 MMP1 PRNP PRDX2 ABCB6 CARD14 TNC TAC1 TNF CD44 VCAN CYP19A1 MTOR IL6 MMP3 MMP8 MMP13 TIMP2 ADAMTS4 MIR29A ABO ACAN AKT1 BGN
BMP4 BMP6 CALCA CAT CGA COL1A1 KLF6 CTSK CTSL DCN ELN ESR1 ESR2 FGF3 FGF10 HMGB1 HPGD IKBKB IL1A IL1B IL17A KDR LMO2 MMP2 MMP9
MAPK3 PTGER4 PTGIS PTK2 S100A8 S100A9 S100A12 SPP1 TH THBS2 THBS4 TP53 VEGFA ADIPOQ ADAMTS3 SEMA4B P3H3 NT5C2 RBFOX2 IL17B NOX4 IL20 FOXP3 TRABD IL33
FCRL3 GDF7 MIR148A MIR337
